Organism: Homo sapiens
Source: Harmonizome dataset GO Biological Process Annotations 2015
Set type: biological process

Genes (1371):
A4GNT, ABCC4, ABI1, ABL1, ABL2, ACE, ACE2, ACER2, ACER3, ACVR1C, ACVRL1, ADA, ADAM10, ADAM17, ADAMTS1, ADAMTS8, ADARB1, ADCYAP1, ADGRB1, ADGRG1, ADIPOQ, ADK, ADM, ADORA1, ADRA1A,
ADRA1D, ADRA2A, AGGF1, AGO3, AGT, AGTR1, AGTR2, AHR, AIF1, AIMP1, AIMP2, AKIRIN2, AKR1C2, AKR1C3, AKT1, ALDH1A2, ALDH3A1, ALOX12, ALOX15B, AMBRA1, ANG, ANGPT1, ANXA1, ANXA2, APC,
APOBEC1, APOD, APOE, APOH, AQP1, AR, AREG, ARG1, ARHGAP5, ARHGEF2, ARNT, ARNT2, ARX, ASCL1, ASCL2, ASH2L, ASPH, ASPM, ATF3, ATM, ATP5F1A, ATP5IF1, ATP8A2, ATRAID, ATXN1L,
AVP, AVPR1A, AVPR2, AXIN2, AZGP1, B4GALT1, B4GALT7, BAD, BAG6, BAK1, BAMBI, BAP1, BAX, BCHE, BCL11B, BCL2, BCL2L1, BCL6, BDNF, BECN1, BID, BIRC2, BIRC5, BIRC6, BIRC7,
BLK, BLM, BMP10, BMP2, BMP4, BMP5, BMP6, BMP7, BMPR1A, BMPR1B, BMPR2, BMX, BNC1, BNIPL, BRAF, BRCA1, BRCA2, BRD7, BRK1, BST1, BTC, BTG1, BTG2, BTG3, BTG4,
BTK, BTLA, BTN2A2, C1QL4, C5AR1, C5AR2, CACUL1, CALCRL, CALR, CAMK2D, CAMP, CAPN1, CAPNS1, CARD11, CARM1, CARMIL2, CASK, CASP3, CAV1, CAV2, CAV3, CBLB, CCDC88A, CCK, CCKBR,
CCL11, CCL14, CCL19, CCL2, CCL23, CCL24, CCL26, CCL5, CCN1, CCN2, CCNA2, CCNB1, CCND1, CCPG1, CCR2, CCR3, CD109, CD164, CD1D, CD209, CD24, CD248, CD274, CD276, CD28,
CD300A, CD33, CD37, CD38, CD3E, CD40, CD46, CD47, CD55, CD59, CD74, CD80, CD81, CD86, CD9, CDC123, CDC20, CDC25B, CDC42, CDC6, CDC7, CDC73, CDCA7, CDCA7L, CDH1,
CDH13, CDH3, CDH5, CDK1, CDK10, CDK13, CDK2, CDK4, CDK6, CDKN1A, CDKN1B, CDKN1C, CDKN2A, CDKN2B, CDKN2C, CDKN2D, CDKN3, CDON, CDX2, CEBPA, CEBPB, CELA1, CEND1, CEP131, CEP43,
CER1, CFDP1, CFLAR, CGA, CGREF1, CGRRF1, CHD5, CHEK1, CHERP, CHP2, CHRD, CHRM1, CHRNA10, CHRNB2, CHST11, CHURC1-FNTB, CIAO1, CIB1, CIP2A, CLC, CLCF1, CLEC11A, CLMN, CNBP, CNMD,
CNN2, CNOT6, CNOT6L, CNOT7, CNOT8, CNTF, CNTFR, COL18A1, COL4A3, COMT, COPS8, CORO1A, CPB2, CRH, CRIP2, CRIPTO, CRLF1, CSF1, CSF1R, CSF2, CSF3, CSK, CSNK2A1, CSNK2A3, CSNK2B,
CTBP1, CTBP2, CTC1, CTF1, CTHRC1, CTLA4, CTNNA1, CTNNB1, CTNNBIP1, CTSH, CTSV, CUL1, CUL2, CUL3, CUL4A, CUL5, CXCL1, CXCL10, CXCL11, CXCL12, CXCL13, CXCL2, CXCL3, CXCL5, CXCL6,
CXCL8, CXCL9, CXCR2, CYBA, CYP1B1, CYP27B1, CYP7B1, DAB2IP, DACH1, DBF4B, DBH, DCT, DDR1, DDR2, DEAF1, DELEC1, DERL2, DGCR8, DHCR24, DHCR7, DHPS, DHRS2, DICER1, DIS3L2, DISC1,
DLC1, DLEC1, DLG1, DLG3, DLG5, DLL4, DLX5, DLX6, DMRTA2, DNAJA2, DNAJA3, DNAJB2, DNMT1, DPP4, DPPA2, DPT, DRC4, DRD2, DRD3, DUSP15, DUSP22, DYNAP, E2F1, E2F3, E2F4,
E2F7, EAF2, EAPP, EBI3, ECM1, EDN1, EDN2, EDN3, EDNRA, EDNRB, EEF1E1, EFNB1, EFNB2, EGF, EGFL7, EGFR, EGLN3, EGR1, EGR3, EGR4, EID2, EIF2AK1, EIF2AK2, EIF5A, EIF5A2,
ELANE, ELL3, EMD, EMP2, EMP3, ENPP7, EPCAM, EPGN, EPHA1, EPO, ERBB2, ERBB3, ERBB4, EREG, ESM1, ESR1, ESR2, ESRRA, ETS1, ETV4, ETV5, EYA1, EZH2, F2, F2R,
F3, FA2H, FABP1, FABP3, FABP6, FABP7, FADD, FANCA, FANCL, FAP, FASLG, FASTKD4, FBXO2, FBXW4, FBXW7, FER, FES, FEZF1, FEZF2, FGF1, FGF10, FGF16, FGF17, FGF18, FGF19,
FGF2, FGF20, FGF21, FGF3, FGF4, FGF5, FGF6, FGF7, FGF8, FGF9, FGFBP1, FGFR1, FGFR2, FGFR3, FGFR4, FGFRL1, FGR, FKTN, FLCN, FLT1, FLT3, FLT3LG, FLT4, FOSL1, FOSL2,
FOXE3, FOXF1, FOXJ1, FOXM1, FOXO1, FOXO3, FOXO4, FOXP1, FOXP2, FOXP3, FRK, FRS2, FRZB, FSHB, FTH1, FTMT, FTO, FUZ, FXN, FXYD2, FYN, FYRD1, FZD3, FZD5, FZD7,
FZR1, GAB2, GAK, GAL, GAREM1, GAS1, GAS6, GATA1, GATA2, GATA3, GATA4, GATA6, GCNT2, GDF11, GDF2, GDF5, GDF9, GDNF, GFAP, GHRH, GHRHR, GHRL, GJA1, GJB6, GKN1,
GLI1, GLI3, GLMN, GLP2R, GLUL, GML, GNAI2, GNL3, GNRH1, GPAM, GPC3, GPER1, GPLD1, GPNMB, GPR183, GPR37L1, GPX1, GREM1, GRK5, GRN, GRPR, GSDME, GSTP1, GTPBP4, GUCY2C,
H2AC6, HAND2, HAS2, HBEGF, HCK, HDAC1, HDAC2, HDAC4, HES1, HES5, HEY2, HGS, HHEX, HHLA2, HIF1A, HILPDA, HIPK1, HIPK2, HLA-DMB, HLA-DPA1, HLA-DPB1, HLA-E, HLA-G, HLX, HMGA1,
HMGA2, HMGB2, HMGCR, HMGN1, HMGN5, HMOX1, HMX2, HNF4A, HOXA3, HOXA5, HOXC10, HOXD13, HP1BP3, HPN, HPSE, HRAS, HRG, HRH3, HSF1, HSF4, HTR1A, HTR2A, HTR2B, HTRA1, HYAL1,
ICMT, ID2, ID4, IDO1, IFI30, IFIT3, IFITM1, IFNG, IFNK, IFNL1, IFNLR1, IFT122, IFT172, IFT52, IFT57, IFT74, IFT80, IFT88, IGF1, IGF1R, IGF2, IGFBP2, IGFBP3, IGFBP5, IGFBP6,
IGFBP7, IHH, IKZF3, IL10, IL11, IL12A, IL12B, IL12RB1, IL12RB2, IL13, IL13RA1, IL15, IL18, IL1A, IL1B, IL2, IL20RB, IL21, IL23A, IL23R, IL24, IL26, IL27, IL2RA, IL3,
IL31RA, IL34, IL4, IL4R, IL5, IL6, IL6R, IL6ST, IL7, IL9, ILK, INCA1, ING1, ING2, ING4, ING5, INHA, INHBA, INPPL1, INS, INSL3, INSM1, INSR, INTU, IQGAP3,
IRAK1, IRAK4, IRF1, IRF6, IRS1, IRS2, ISL1, ITCH, ITGA1, ITGA2, ITGAL, ITGAV, ITGB1, ITGB1BP1, ITGB3, ITK, JAG1, JAG2, JAK1, JAK2, JAK3, JAML, JARID2, JTB, JUN,
JUNB, JUND, JUP, KANK2, KAT2B, KCNA5, KCNH1, KCTD11, KDF1, KDM1A, KDM2B, KDM4C, KDR, KIF14, KIFAP3, KISS1R, KIT, KITLG, KLB, KLF10, KLF11, KLF13, KLF4, KLF5, KLF9,
KLHL41, KMT2A, KMT2D, KRAS, KRIT1, KRT6A, LACRT, LAMA5, LAMB1, LAMC1, LBX1, LCK, LDOC1, LEF1, LEP, LGALS3, LIF, LIFR, LIG4, LILRB1, LIMS1, LIMS2, LIN28A, LRG1, LRP5,
LRP6, LRRC32, LRRK2, LST1, LTA, LTBP3, LTF, LYN, LZTS2, MAB21L1, MAB21L2, MAFG, MAGED1, MAGI2, MAP2K1, MAP2K5, MAPK1, MARCKSL1, MARVELD3, MAS1, MATK, MBD2, MCC, MCTS1, MDM2,
MDM4, MECOM, MECP2, MED1, MED25, MED31, MEF2C, MELTF, MEN1, MFN2, MIF, MITF, MLXIPL, MMP12, MMP7, MNAT1, MNDA, MNT, MORC3, MST1R, MSTN, MSX1, MSX2, MTBP, MTOR,
MTSS1, MVD, MXD4, MXI1, MYC, MYCN, MYDGF, MYO16, MYOCD, MYOG, MZB1, N4BP2L2, NACC1, NACC2, NAMPT, NANOG, NAP1L1, NCCRP1, NCK1, NCK2, NCKAP1L, NDFIP1, NDN, NDRG2, NDRG4,
NDUFS4, NELL1, NES, NEURL1, NF1, NF2, NFATC2, NFIB, NFKBIA, NFYA, NGF, NGFR, NHERF1, NKX2-3, NKX2-5, NKX2-6, NKX2-8, NKX3-1, NMB, NME1, NOD2, NODAL, NOG, NOP2, NOS2,
NOS3, NOTCH1, NOTCH2, NOTCH3, NOX1, NOX4, NPM1, NPPC, NPR1, NPR3, NPY5R, NR1D1, NR2E1, NR2E3, NR2F2, NR4A1, NR5A2, NRARP, NRAS, NRK, NRP1, NRP2, NTF3, NTN1, NTRK1,
NTRK2, NTRK3, NUAK1, NUDT16, NUP62, NUPR1, OCSTAMP, ODC1, OGN, OPRM1, OSM, OSMR, OSR1, OSR2, OTP, OVOL2, P3H1, P3H2, P3H3, PAK1, PARP10, PAWR, PAX2, PAX3, PAX6,
PAX7, PAXBP1, PBLD, PBRM1, PBX1, PDCD10, PDCD1LG2, PDCD2, PDCD5, PDCD6, PDCL3, PDE1A, PDE4D, PDE5A, PDF, PDGFA, PDGFB, PDGFC, PDGFRA, PDGFRB, PDS5B, PDX1, PELI1, PER2, PEX2,
PF4, PF4V1, PGF, PGGT1B, PGR, PHB1, PHB2, PHF14, PHIP, PHOX2B, PIAS1, PID1, PIM2, PINX1, PITX2, PKD2, PKHD1, PKP2, PLA2G1B, PLA2G2A, PLA2G4A, PLAAT4, PLAC8, PLAG1, PLAU,
PLCD1, PLCD3, PLG, PLPP1, PLXNB1, PLXNB3, PMAIP1, PML, PMP22, PNP, PODN, POR, POU1F1, POU3F2, POU3F3, PPARD, PPARG, PPARGC1A, PPBP, PPM1D, PPP1R16B, PPP1R9B, PPP2R5C, PRAME, PRAMEF1,
PRAMEF15, PRAMEF16, PRAMEF17, PRAMEF2, PRAMEF22, PRAMEF6, PRDM1, PRDX3, PRDX4, PRG4, PRKAA1, PRKCA, PRKCH, PRKCI, PRKCQ, PRKCZ, PRKD1, PRKD2, PRKRA, PRNP, PROK1, PROX1, PRRX1, PRRX2, PRTN3,
PTBP2, PTCH1, PTEN, PTGER2, PTGES, PTGFR, PTGIR, PTGS1, PTGS2, PTH1R, PTHLH, PTK2, PTK2B, PTK6, PTN, PTPN14, PTPN2, PTPN22, PTPN6, PTPRC, PTPRJ, PTPRK, PTPRM, PTPRU, PTPRZ1,
PURA, PYCARD, PYGO2, RAB25, RAB33B, RAB5A, RAC2, RAF1, RAPGEF1, RAPGEF2, RARA, RARB, RARG, RARRES1, RASSF5, RB1, RBBP4, RBBP9, RBFOX2, RBM5, RBP4, RBPJ, RC3H1, REG1A, REG3A,
REG3G, RELA, RERG, REST, RETN, RGCC, RHBDD1, RHOA, RHOG, RICTOR, RIPK2, RIPK3, RNASEH2B, RNF10, RNF126, RNF139, RNF187, RNF41, ROBO1, ROGDI, ROMO1, ROR2, RPA1, RPA3, RPRD1B,
RPS15A, RPS4X, RPS6KA2, RPS6KB1, RPS9, RPTOR, RREB1, RSPO1, RSU1, RTKN2, RUNX1, RUNX2, RUNX3, RXFP2, S100A11, S100A13, S100A6, S100B, S1PR1, S1PR2, S1PR3, SALL1, SASH3, SAT1, SAV1,
SCG2, SCGB1A1, SCGB3A1, SCIN, SCN5A, SCX, SEMA5A, SERPINB3, SERPINB5, SERPINB7, SERPINE1, SERPINE2, SERPINF1, SERPINF2, SERTAD1, SESN1, SETD1A, SF1, SFN, SFRP1, SFRP2, SFRP4, SFRP5, SFTPD, SGK1,
SGK2, SH3BP4, SHC1, SHC4, SHCBP1, SHH, SHMT2, SHOX2, SIRPG, SIRT1, SIRT2, SIX1, SIX2, SIX3, SIX4, SIX5, SKAP2, SKI, SKP2, SLAMF1, SLC25A27, SLC25A33, SLC25A5, SLC35F6, SLC6A4,
SLIT2, SLIT3, SLURP1, SMAD1, SMAD2, SMAD3, SMAD4, SMAD6, SMARCA2, SMARCB1, SMARCD3, SMO, SMYD2, SNAI2, SOD2, SOX10, SOX11, SOX15, SOX17, SOX18, SOX2, SOX4, SOX7, SOX8, SOX9,
SP6, SPARC, SPDYA, SPEG, SPHK1, SPHK2, SPRY1, SPRY2, SPTA1, SRC, SRF, SRMS, SRPK2, SRPX, SRSF6, SSBP3, SSR1, SST, SSTR1, SSTR2, SSTR3, SSTR4, SSTR5, ST8SIA1, STAMBP,
STAT1, STAT3, STAT5A, STAT5B, STAT6, STK11, STK3, STK4, STRAP, STRN, STX3, STX4, STXBP4, STYK1, SULF1, SUZ12, SYK, TAC1, TACR1, TACSTD2, TAL1, TAX1BP3, TBC1D8, TBX1, TBX18,
TBX19, TBX2, TBX20, TBX3, TBX5, TBXT, TCF7, TCF7L2, TCFL5, TCIRG1, TEC, TEK, TENM1, TES, TESC, TFAP2A, TFAP2B, TFAP2C, TFAP2D, TFAP2E, TFAP4, TFDP1, TFF1, TFF2, TFRC,
TGFA, TGFB1, TGFB1I1, TGFB2, TGFB3, TGFBR1, TGFBR2, TGFBR3, TGIF1, TGM2, THAP12, THBS1, THBS4, TIAL1, TICAM1, TIMELESS, TIMP1, TIMP2, TINF2, TIPIN, TIRAP, TLR2, TLR4, TLX1, TMEM115,
TMEM127, TMEM250, TMIGD2, TNC, TNF, TNFAIP3, TNFRSF11A, TNFRSF13B, TNFRSF13C, TNFRSF14, TNFRSF21, TNFRSF4, TNFRSF8, TNFRSF9, TNFSF13, TNFSF13B, TNFSF18, TNFSF4, TNFSF9, TNK1, TNK2, TNMD, TNS2, TNS3, TOB1,
TOB2, TOPORS, TP53, TP53I11, TP53INP1, TP63, TP73, TPD52, TRAF5, TRAF6, TRIB1, TRIM24, TRIM32, TRIM35, TRIM71, TRNP1, TRPM4, TSC1, TSC2, TSC22D1, TSG101, TSHR, TSPAN31, TSPAN32, TSPO,
TSPYL5, TTK, TWIST1, TWIST2, TXK, TXNIP, TYK2, UBE2A, UFL1, UMOD, USP17L2, UTP20, UTS2, UTS2R, VASH1, VASH2, VAV3, VAX1, VCAM1, VDR, VEGFA, VEGFC, VEGFD, VHL, VIP,
VIPR1, VIPR2, VSIG4, VSIR, VSX2, VTCN1, VWCE, WAPL, WARS1, WDR48, WDR6, WDR77, WFDC1, WNK2, WNT1, WNT10B, WNT11, WNT2, WNT3A, WNT5A, WNT7A, WNT7B, WNT9A, WT1, WWTR1,
XBP1, XCL1, XDH, XIAP, XIRP1, XRCC4, YAP1, YES1, ZAP70, ZBTB16, ZEB1, ZMIZ1, ZNF16, ZNF268, ZNF335, ZNF503, ZNF580, ZNF703, ZNHIT1, ZP3, ZP4

Gene set: regulation of cell proliferation
Any process that modulates the frequency, rate or extent of cell proliferation. (Gene Ontology, GO_0042127)
Link: http://amigo.geneontology.org/amigo/term/GO:0042127
